Gene list: WM266-4
Species: Homo sapiens
Database: Enrichr library DepMap WG CRISPR Screens Broad CellLines 2019
Set type: genes whose CRISPR knockout reduces the fitness of a cancer cell line
Resource: https://depmap.org/

Genes (384):
SREK1, CRYBB3, PPIAL4D, COP1, OR1E2, CCDC107, VKORC1L1, CSH2, MRM3, EMC2, FPGS, CENPP, C3orf38, MAPKAP1, MSL1, KRTAP4-7, DOCK7, EHMT1, CHTOP, ZNF436, MYBPHL, MRPS28, ARHGEF5, MRPS2, RAC3,
NPIPA5, COX10, DPPA2, EIF4EBP1, PEF1, TFB1M, TXNDC17, PAICS, TADA2B, MED24, GTF2H2, DPH2, ABT1, NOA1, H2BC3, HEATR3, MORC2, HROB, ZFTRAF1, TSC22D2, CS, PTP4A2, FBXW11, PPME1, GADD45GIP1,
GTF2H5, NDUFAF7, ARID3A, GABPB1, DAZAP1, HTR7, NSD1, TUBD1, PAGR1, BRAF, KRT17, LCMT1, GATC, MED16, EED, C17orf58, UBE2Z, BRAT1, XRCC4, MRPL37, TRIT1, CARS2, OPA1, ARMC6, KAT7,
ADPRS, SOX10, ARPC2, MRPL1, DET1, KIF20B, CEP68, TBX2, ACTR5, MPV17L, KNTC1, NRBF2, TAF3, UCHL5, ACACA, PARN, CTDNEP1, ZNF384, TIPRL, KDSR, SIGMAR1, NFATC2, TRABD, SLX9, CDS2,
NDUFS1, MT2A, CTC1, NDUFA10, TMEM240, DDX28, YPEL3, KCNJ4, CCS, STN1, ANKS6, SCNM1, MTERF4, PITRM1, TAF6L, HNRNPCL1, ELOA, PPP2R2A, DERL2, KMT5A, RFFL, SLX1A, IDH3A, NDUFB7, SETD1B,
BRD8, RBFOX2, CTU1, H3C1, TEPSIN, ZZZ3, OR8A1, DNAJA1, GOLGA6L10, NEK6, PI4KB, NDUFS8, FOXL2, KRTAP2-4, CNTNAP1, COX19, KEAP1, MEAF6, PSPC1, MICALL1, MAPK1, CTAGE9, MTERF3, BRD2, ATXN7L3,
CRAMP1, ACD, ATP5PO, KIF20A, CDRT15P3, CDYL, H3C11, CCDC78, E2F3, UQCC1, ZNF24, DNM1, BPTF, FOXRED1, PALB2, ZBED11, PRAMEF5, BOLA2, WBP1L, CAND1, AMD1, MITF, TMEM97, NIPBL, TYMS,
BRPF1, TDP2, EIF3J, CSDE1, SLC4A5, UBE2C, ALX3, ELAVL1, SUPT7L, TXNL1, H2AC18, GTPBP10, NPIPB6, NAGLU, PRAMEF17, CTBP2, CCP110, MRPL51, BTF3, CYB5R4, MMAB, GLRX3, TPM2, ARMC5, UBE2G2,
TAF4, FAM219A, NAA40, SMCHD1, UQCC3, TMEM127, LURAP1, USH1G, CLK2, MRPL30, SETX, KIF18B, CRTC2, HS6ST1, SCARF2, H2BC21, GNB2, BET1L, BRD1, LCE1E, GOLGA8R, ACLY, ZEB2, SLC25A22, KHDC4,
TFAP2C, CD2BP2, MRPL44, TBC1D16, MTRNR2L6, ATP5F1A, GUCA2A, TAF12, KHSRP, CASC3, MTG1, ABCB10, MRPL58, COQ5, ELOVL1, PPM1G, UQCC2, SMTN, PPP1R14B, H1-4, PDS5B, LARP1, TMEM64, MDM2, TIMM17A,
PSAT1, MYCBP, H2BC15, RHPN1, SYNCRIP, MRPS30, USP1, LIG3, PSRC1, ATP6V0D1, ACOT12, UBIAD1, KIF2C, ZNF622, DDX19B, CDK4, NDUFS3, CCDC43, SET, PDS5A, OXA1L, SPDYE1, FASN, DNAJB6, SAMD4A,
GON4L, BTAF1, EGLN1, DNMT1, NSUN4, TAF5L, ATP5MG, ADNP, USP17L5, PIGO, KPNA6, COA5, IFNLR1, KIF22, CD101, MRPL48, ANKRD54, NDUFS7, SLC2A1, RPUSD4, INTS12, BRIP1, NME6, COXFA4, DIDO1,
MZT2A, H2BC10, MED25, BHLHA15, NDUFB2, EP300, COA6, C1orf74, PIK3CB, TUBA4A, MEF2C, CDH5, MRPL24, COX11, FH, APC, ASS1, NPIPB5, MTRF1L, SLC31A1, PDCL, WDR48, JHY, ARID1A, FAF1,
MRPL23, GATAD2A, STAMBP, DUSP4, ALG12, CHD1, CENPF, PTDSS1, SOX9, ELP4, FBXO28, OR2A1, TMEM41B, SCRT1, CHLSN, ZC3H10, SLC39A10, NDUFB9, HCRTR1, TAF13, MED23, STK40, SDF2L1, DENND2C, PCM1,
PFDN4, MED27, CEP55, SUPT20H, TP53TG3C, KCNA10, AKIRIN1, ELMO2, TADA1, COL17A1, OR3A3, FETUB, MAP2K2, ZNF335, COQ7, COX18, HOXD13, MRM2, NDUFB3, RPL22L1, YTHDF2, MED15, OR7G3, UBFD1, TRNP1,
OGDH, RPUSD3, KCTD10, RPIA, POLG, TRIM28, ZBTB7A, MRPL46, FKBP4
